MC2R (Homo sapiens): relations recorded in curated interaction databases

MC2R interacts with ASAH1 (IntAct) [PMID 22927646]; ASIP (HPRD) [PMID 9058374]; MGRN1 (BioGRID) [PMID 21862608]; MRAP (IntAct/DIP/BioGRID) [PMID 18077336, 18840636, 19151134, 21862608, 28298427]; MRAP2 (IntAct/DIP/BioGRID) [PMID 19329486, 28298427]; NR5A1 (IntAct) [PMID 22927646]; POMC (HPRD) [PMID 12213892].